Damage-associated transient progenitor cell, Alveolus
Mus musculus, CellMarker 2.0

Papers: Inflammatory Signals Induce AT2 Cell-Derived Damage-Associated Transient Progenitors that Mediate Alveolar Regeneration. Cell stem cell 2020 (PMID 32750316)
Tissue: Alveolus
Condition: normal

Marker genes (7):
- Cdkn1a (cyclin dependent kinase inhibitor 1A): experiment (PMID 32750316)
- Cldn4 (claudin 4): experiment (PMID 32750316)
- Krt8 (keratin 8): experiment (PMID 32750316)
- Ly6a (lymphocyte antigen 6 family member A): experiment (PMID 32750316)
- Ndrg1 (N-myc downstream regulated gene 1): experiment (PMID 32750316)
- Sprr1a (small proline-rich protein 1A): experiment (PMID 32750316)
- Tnip3 (TNFAIP3 interacting protein 3): experiment (PMID 32750316)
